# Anti-Sm protein complex

Organism: Homo sapiens
Source: Harmonizome dataset CORUM Protein Complexes
Set type: protein complex
Association: protein-protein complex associations from curated complexes
Measurement: association by literature curation

Genes (7):
CLNS1A, DDX20, SMN1, SNRPB, PRMT5, GEMIN4, GEMIN2

Link: http://mips.helmholtz-muenchen.de/genre/proj/corum/complexdetails.html?id=832
